Curated Gene Ontology annotations of one organism
Evidence codes: EXP inferred from experiment; IDA direct assay

cytoplasm (cellular component, GO:0005737)
- alkK (Medium-chain-fatty-acid--CoA ligase): located in, EXP PMID:1453953

aminomuconate-semialdehyde dehydrogenase (NAD+) activity (molecular function, GO:0047102)
- amnC (Aldehyde dehydrogenase domain-containing protein): enables, IDA PMID:9721300

flavin adenine dinucleotide binding (molecular function, GO:0050660)
- alkT (Rubredoxin-NAD(+) reductase): enables, IDA PMID:2319593

medium-chain fatty acid-CoA ligase activity (molecular function, GO:0031956)
- alkK: enables, EXP PMID:1453953

nitrobenzene nitroreductase (NADPH) activity (molecular function, GO:0018546)
- nbzA (Nitrobenzene nitroreductase): enables, EXP PMID:8368838; enables, EXP PMID:7601851

rubredoxin-NADP+ reductase activity (molecular function, GO:0015046)
- alkT: enables, IDA PMID:2319593

Organism: Ectopseudomonas oleovorans
